Relations of Homo sapiens MIR106B in curated interaction databases, through Pathway Commons

MIR106B interacts with AIMP1 (BioGRID) [PMID 28431233]; AQR (BioGRID) [PMID 28431233]; ATF1 (BioGRID) [PMID 28431233]; C1QBP (BioGRID) [PMID 28431233]; CCAR1 (BioGRID) [PMID 28431233]; CDC40 (BioGRID) [PMID 28431233]; CDC5L (BioGRID) [PMID 28431233]; CELF1 (BioGRID) [PMID 28431233]; CHERP (BioGRID) [PMID 28431233]; CPSF1 (BioGRID) [PMID 28431233]; DARS1 (BioGRID) [PMID 28431233]; DDX1 (BioGRID) [PMID 28431233]; DDX21 (BioGRID) [PMID 28431233]; DDX23 (BioGRID) [PMID 28431233]; DDX3X (BioGRID) [PMID 28431233]; DDX3Y (BioGRID) [PMID 28431233]; DHX36 (BioGRID) [PMID 28431233]; DHX37 (BioGRID) [PMID 28431233]; EDC4 (BioGRID) [PMID 28431233]; EIF2AK2 (BioGRID) [PMID 28431233]; EPRS1 (BioGRID) [PMID 28431233]; ERAL1 (BioGRID) [PMID 28431233]; ESRP1 (BioGRID) [PMID 28431233]; FUS (BioGRID) [PMID 28431233]; G3BP2 (BioGRID) [PMID 28431233].
MIR106B interacts with GRSF1 (BioGRID) [PMID 28431233]; HARS2 (BioGRID) [PMID 28431233]; HNRNPA0 (BioGRID) [PMID 28431233]; HNRNPA1 (BioGRID) [PMID 28431233]; HNRNPA2B1 (BioGRID) [PMID 28431233]; HNRNPA3 (BioGRID) [PMID 28431233]; HNRNPF (BioGRID) [PMID 28431233]; HNRNPH1 (BioGRID) [PMID 28431233]; HNRNPH2 (BioGRID) [PMID 28431233]; HNRNPH3 (BioGRID) [PMID 28431233]; HNRNPK (BioGRID) [PMID 28431233]; HNRNPL (BioGRID) [PMID 28431233]; HNRNPM (BioGRID) [PMID 28431233]; HNRNPR (BioGRID) [PMID 28431233]; IARS1 (BioGRID) [PMID 28431233]; IGF2BP1 (BioGRID) [PMID 28431233]; IGF2BP2 (BioGRID) [PMID 28431233]; IGF2BP3 (BioGRID) [PMID 28431233]; KARS1 (BioGRID) [PMID 28431233]; KNOP1 (BioGRID) [PMID 28431233]; LARP7 (BioGRID) [PMID 28431233]; LARS1 (BioGRID) [PMID 28431233]; LIN28A (BioGRID) [PMID 28431233]; LIN28B (BioGRID) [PMID 28431233]; LRPPRC (BioGRID) [PMID 28431233].
MIR106B interacts with MARS1 (BioGRID) [PMID 28431233]; MATR3 (BioGRID) [PMID 28431233]; MSI2 (BioGRID) [PMID 28431233]; NOL6 (BioGRID) [PMID 28431233]; NONO (BioGRID) [PMID 28431233]; NUDT21 (BioGRID) [PMID 28431233]; NUFIP2 (BioGRID) [PMID 28431233]; PDCD11 (BioGRID) [PMID 28431233]; PGAM5 (BioGRID) [PMID 28431233]; PLRG1 (BioGRID) [PMID 28431233]; PRMT1 (BioGRID) [PMID 28431233]; PTBP1 (BioGRID) [PMID 28431233]; PTBP3 (BioGRID) [PMID 28431233]; PUF60 (BioGRID) [PMID 28431233]; PUM1 (BioGRID) [PMID 28431233]; PURA (BioGRID) [PMID 28431233]; QARS1 (BioGRID) [PMID 28431233]; RARS1 (BioGRID) [PMID 28431233]; RBM10 (BioGRID) [PMID 28431233]; RBM14 (BioGRID) [PMID 28431233]; RBM14-RBM4 (BioGRID) [PMID 28431233]; RBM17 (BioGRID) [PMID 28431233]; RBM4 (BioGRID) [PMID 28431233]; RTCA (BioGRID) [PMID 28431233]; RTCB (BioGRID) [PMID 28431233].
MIR106B interacts with SF1 (BioGRID) [PMID 28431233]; SF3A1 (BioGRID) [PMID 28431233]; SF3A3 (BioGRID) [PMID 28431233]; SF3B1 (BioGRID) [PMID 28431233]; SF3B2 (BioGRID) [PMID 28431233]; SF3B3 (BioGRID) [PMID 28431233]; SF3B4 (BioGRID) [PMID 28431233]; SFPQ (BioGRID) [PMID 28431233]; SPOUT1 (BioGRID) [PMID 28431233]; SUGP2 (BioGRID) [PMID 28431233]; SYNCRIP (BioGRID) [PMID 28431233]; TAF15 (BioGRID) [PMID 28431233]; TIAL1 (BioGRID) [PMID 28431233]; TRA2A (BioGRID) [PMID 28431233]; TRA2B (BioGRID) [PMID 28431233]; U2SURP (BioGRID) [PMID 28431233]; UPF1 (BioGRID) [PMID 28431233]; UTP20 (BioGRID) [PMID 28431233]; XAB2 (BioGRID) [PMID 28431233]; YBX1 (BioGRID) [PMID 28431233]; YBX2 (BioGRID) [PMID 28431233]; YBX3 (BioGRID) [PMID 28431233]; ZFR (BioGRID) [PMID 28431233]; ZNF346 (BioGRID) [PMID 28431233].